Transcription factor: TRAFD1 (TRAF-type zinc finger domain containing 1)
Species: Homo sapiens
Database: ChEA3 tissue library, adipose
Content: genes co-expressed with the factor in samples of this tissue

Co-expressed genes (300):
UBE2L6, CASP4, INTS14, DDX47, PSME1, MBD4, ZDHHC7, AATF, USP39, CMTR1, GOLGA5, SAE1, CD1D, PARN, SLC35D2, TRIM21, STX18, CAP1, ZFP69, FSAF1, CTNNBL1, HTATIP2, HDAC1, ZMAT2, PCYOX1L,
GLT8D1, PBDC1, MAT2B, NKAPD1, BBS4, SSRP1, DCTN2, SAAL1, NAP1L1, QNG1, ETV7, ERLIN1, EEF1G, QARS, B3GALNT1, IFT46, RMP64, ZNF18, ZNF223, DYRK4, CCNB1IP1, MSL3, LRRC23, ZBTB49, PPIB,
ATP6AP2, DDX23, CAPZB, PGM2, DHX40, DNTTIP1, GMPR2, TSLIG2, RALB, NSMCE2, GORASP2, FIP1L1, KLHL12, PCID2, TRIT1, BTN2A2, SELENOS, CNTROB, TOR1AIP1, TOR3A, HMGN4, PPM1M, PDRG1, GDAP1, CCDC47,
MAGOH, TRAIP, IMPACT, NUB1, DAXX, MTM1, KDM1B, ZNF227, TMEM59, CREB3L4, NSMCE1, USP11, DCAF4, EXT2, CFAP36, LRRC27, NAE1, EIF3L, PTTG1IP, SSR2, SNRPD2, ZNF343, FTSJ3, ZNF222, DPH7,
TOP1MT, PSMC3IP, PRPF4, ALKBH3, CNPY4, SART3, DHRS13, MILR1, MACROH2A1, NECAP2, HAUS8, RBM34, THUMPD2, CAMLG, PRMT2, RAF1, CCDC25, HDAC3, NAALADL1, ANP32B, TMEM43, EIF2B4, PRUNE1, SLC25A12, UBLCP1,
FAM50A, RNMT, MTRR, RAB27A, CNDP2, RHOC, CD244, TMEM219, PPT1, PTDSS1, AIMP1, PTPRA, GMDS, NAT9, RECQL, AP2M1, PPP1R8, ARPC3, WIPI1, HSF2BP, LAMP2, CUTC, ZNF146, MRFAP1L1, CLIC1,
ARMCX1, TBC1D22B, RPS23, BTN2A1, TDP2, ASB9, PSTPIP2, RBMX2, TMEM39B, CFAP20DC, RPL6, SF3B2, GLE1, STX4, SLC35A1, SDCBP, SF3A3, PIWIL4, PSMB8, SHLD1, PES1, PDCD7, NUBP1, WASHC3, OSER1,
RPS16, ZNF530, PLAAT4, RNPEP, SRGN, ANKRD13A, IPMK, S100A2, LPCAT2, NT5C2, JOSD1, SLC7A7, ADPGK, SH2D2A, TCFL5, CHRAC1, ZNF502, UBE2J1, HYLS1, IL18R1, DNAAF11, TDRD7, OVGP1, FUBP3, CDC26,
RNF145, ZNF622, BBS7, TMEM50A, S100A6, NCOA5, ZNF263, INTS8, UBE2Z, CBX3, LIN9, ALKBH8, METTL4, PLRG1, IWS1, CDC7, RPL7, PKIG, IFT74, ARPC4-TTLL3, TRAM1, CD63, SRP72, ANKRA2, GLA,
NAP1L4, MPHOSPH6, RMC1, HEXB, ZFP1, NUP160, TRIM34, RCBTB1, RPL14, PGBD1, BCCIP, ZFP37, HMGN1, NAA50, ZNF461, ZHX1-C8orf76, BUD31, MBIP, GTF3C6, TRIQK, NCBP2, APOL1, MTMR14, STAT2, NHEJ1,
UROD, PIH1D1, RPS24, ZNF34, SPA17, ZNF823, INTS9, C1orf54, GBA1, THOC6, RHOA, CCDC136, BUD13, CPNE1, APOBEC3H, ZNF230, LAMTOR2, LY96, GNPDA1, PSRC1, ADAMDEC1, GID8, CEP70, CANX, PRRG1,
PRPF6, EXTL2, EXOSC9, SECTM1, MGME1, GALM, DCAF6, CDK20, RPS4X, ZNF300, CDKN3, IFI16, NSF, HPS3, ABRACL, ZCWPW1, TMBIM6, PTPRO, PLEKHB2, MAPKAPK2, ABI1, GOSR2, RPS15A, GPAT4, ENOPH1
